Organism: Homo sapiens
Source: ChEA3 tissue library, ovary
Content: genes co-expressed with the factor in samples of this tissue

Co-expressed genes (300):
TTK, DIAPH3, WDHD1, ANLN, FBXO5, GGH, CCDC18, KIF18A, KIF14, ARHGAP11A, BORA, KIF23, BMS1, SHCBP1, MTBP, KIF20B, NUF2, CLSPN, CENPI, B4GALT6, CENPE, RNGTT, RBL1, STIL, EIF5A2,
E2F7, CEP55, CIP2A, NCAPG, UTP20, ZNF804A, ATAD2, ANAPC1, XPA, POLE2, TOPBP1, SLC35G1, POP1, ASAP1, SMC4, CKAP2, SPDL1, VAMP7, BRCA2, KIF2A, PGBD1, ERCC6L, BBS7, SMC2, SMC3,
TAF5, VPS13A, KIF11, CKAP5, ODAD2, RUMY3, SKA3, MND1, DDIAS, PARPBP, CNTD1, RP11-241F15.1, IMPA1, CEP170, ABCE1, WDR36, USP45, GTF2H2B, KNL1, AHCTF1, DST, KTN1, RAD18, NUP58, NETO2,
MTDH, C8orf88, SATB2, OBI1, PLCB4, CCNE2, CPAP, ASPM, AUNIP, AC090094.1, CCNA2, ITGB1BP2, NIN, FKBP6, WDR76, MIS18BP1, OR10A6, FSIP1, PTPN11, CDC7, KIF15, HMMR, TEX56P, MAP7D3, CELA1,
TGS1, SACS, UACA, RP11-170L3.6, RP11-564D11.3, TOP2A, PLAAT1, OR51J1, ERBIN, SLMAP, C9orf40, RNF17, SRP68P3, SLC10A5, ZNF280C, CCDC15, CRY1, POLR3B, CEP170P1, PDSS1, TPP2, OR2T32P, ZNF519P3, NDC80, ATG3,
FANCM, CDC27, CHD1, DIS3, CLIC4, OR5H6, DLGAP5, ATP11C, GDAP1, TPX2, IL31RA, CEP152, TRAJ22, DPY19L2P1, FBXO30, UTP18, POLQ, FEZ2, MMP16, GS1-388B5.3, LIM2, U2SURP, SAAL1, BUB1, GLMN,
ACSBG2, NAA35, DEFB122, KPNA3, TRIM23, CYP2A13, MTCYBP3, CSE1L, CA5AP1, BSPH1, EDDM3B, RPL23AP53, CFTRP3, ADAMTS6, INPP4B, OR7E160P, CBX1, ALKBH8, GOLGA4, KRTAP15-1, ERLIN1, STYK1, OR6C65, SPINT5P, SLC25A24P1,
RUMY4, AC005488.11, CT476828.11, CT476828.22, XRCC4, SLF1, SNAPC1, CNTF, TRAV8-7, BDNF, ANKRD26, WASHC2A, CCDC88A, ANKRD18B, RUMY2, IPO11, RP11-585F1.6, OR1F2P, RP11-578C11.2, CSPP1, LRP12, LINC00328-2P, TRGJP1, OR4A13P, ZNHIT6,
OR8H2, KBTBD8, PSG7, ANKRD20A2P, PBX3, CH17-132F21.4, OCM, AC009237.10, RTTN, TBX20, OR4F6, ARHGAP10, SYNCRIP, DLC1, OR7E129P, YES1, SPANXD, OR6C68, AGTPBP1, DDX18, FAM25G, RP11-955H22.2, OR2J1, SASS6, KPLCE,
KIR2DL3, POM121L2, CDC25A, GOLGA8UP, C5orf52, ZNF859P, PDE1C, EXT1, POLR3G, CTD-3233P19.8, OR6C5P, AC108938.3, NOC3L, GTF2F2, KIF4A, OR10D4P, NOL8, SPATA9, BAG2, MTND5P8, PSPC1, BLTP3B, AC073135.3, TRAV12-1, TAF7L,
TBC1D21, OR1F1, OR6P1, DZIP3, AC018892.8, RP11-454P7.1, ELAVL2, COPB1, OR10G2, EXOSC9, BLM, CDK7, OR2J2, OR4C4P, NUTM1, NUDCD1, NRG1, TXNDC8, OR1D4, SMCO1, EXOC5, MEIOSIN, OR7E37P, SLC5A4, VWA8P1,
C5orf47, CENPF, DDX1, BUB1B, CHUK, RGPD6, OR10G9, SNAP91, SSX14P, OR8K3, HTR7, PSG1, THOC1, CEP295, WFDC13, SUGT1P1, ZGRF1, LIMA1, ROPN1, OR1D5, OR6B1, SMURF2, OR2L3, MPL, TRDJ2

Transcription factor: MYBL1 (MYB proto-oncogene like 1)
